NAD-dependent protein-lysine depropionylase activity
Gallus gallus, Gene Ontology annotations

Catalysis of the reaction:H2O + N(6)-propanoyl-L-lysyl-[protein] + NAD+ = 3''-O-propanoyl-ADP-D-ribose + L-lysyl-[protein] + nicotinamide.

Identifier: GO:0106231
Parent terms: is a NAD-dependent protein lysine deacylase activity
Aspect: molecular function
Evidence codes: IEA electronic annotation

Genes annotated directly (1):
- SIRT1 (sirtuin 1): enables, IEA
